Organism: Caenorhabditis elegans
Source: WormEnrichr library GO Biological Process GeneRIF Predicted zscore
Set type: genes predicted for the term from their co-expression with genes already linked to it

Genes (200):
abts-3, acy-1, aex-3, apt-9, arcp-1, atgp-1, avr-14, B0198.3, bam-2, bug-1, C06E7.2, C11E4.6, C26D10.6, C29H12.6, cab-1, cah-2, cah-6, cal-4, ccb-1, cdka-1, cest-19, cha-1, che-12, cka-2, ckr-2,
clh-2, clip-1, cmk-1, cpna-5, cutl-15, dep-1, dgk-1, dgk-5, DH11.5, dlk-1, dmsr-8, dop-2, dop-5, dyc-1, dyn-1, egl-19, egl-2, egl-30, egl-8, exc-7, exp-2, F10E7.9, F21C10.3, F21D12.3, F28E10.1,
F32B5.7, F42C5.9, F54E4.3, F54G2.1, fmil-1, frm-3, frm-8, gar-2, gar-3, gbb-1, gbb-2, glc-3, glr-1, glr-5, gpa-7, gpr-158, gsa-1, H01G02.3, H10E21.5, H11E01.3, hif-1, ida-1, ilcr-1, inx-1, jip-1,
jnk-1, jph-1, K02F2.5, K05F1.6, K09F5.6, kcnl-1, kin-1, kin-2, kin-29, lad-2, lev-10, lgc-39, lge-1, lim-9, madd-4, mapk-15, marc-5, mec-1, mec-18, mec-7, mec-9, mfsd-6, mig-39, mpz-1, nca-2,
ncx-4, nep-11, nep-21, nep-26, nhr-1, nlr-1, npr-2, npr-3, nrsn-1, nrx-1, nssp-60, nssp-70, pde-1, pde-4, pdfr-1, pghm-1, pitp-1, plc-1, pll-1, plx-2, ptl-1, ptp-1, ptp-3, qui-1, rab-3,
rbf-1, rgs-6, rhgf-1, rig-3, rpy-1, rrc-1, sad-1, seb-3, sem-4, shk-1, sipa-1, slo-1, snf-11, sng-1, snt-1, snt-4, sol-1, sphr-1, spv-1, stn-1, sto-2, syd-1, syg-1, T12A7.2, T13H5.1,
T28D6.4, T28D6.5, tag-180, tax-6, tbc-16, tmem-132, tom-1, tpa-1, trk-1, twk-17, twk-43, tyra-3, ubc-17, unc-1, unc-10, unc-103, unc-104, unc-13, unc-14, unc-17, unc-18, unc-2, unc-25, unc-36, unc-41,
unc-43, unc-47, unc-49, unc-53, unc-58, unc-7, unc-70, unc-73, unc-77, unc-79, unc-80, unc-86, unc-9, W03G11.4, W05H12.1, Y106G6G.2, Y54G2A.26, Y64G10A.7, Y73F8A.5, Y9C2UA.1, zag-1, ZC581.9, zfh-2, ZK265.7, ZK287.1

Gene list: sodium ion transport (GO:0006814)
